# TG(22:1(13Z)/22:2(13Z,16Z)/20:5(5Z,8Z,11Z,14Z,17Z))

Organism: Homo sapiens
Source: Harmonizome dataset HMDB Metabolites of Enzymes
Set type: metabolite
Association: protein-metabolite associations by manual literature curation
Measurement: association by literature curation

Genes (34):
APOA1, APOA4, APOA5, APOB, APOC3, APOE, CD36, CEL, CES1, CETP, CPT1A, CPT1B, CPT2, DGAT1, DGAT2, LIPA, LIPC, LIPE, LIPF, LIPG, LPL, MGLL, MOGAT1, MOGAT2, MOGAT3,
MTTP, P4HB, PLB1, PNLIP, PNLIPRP1, PNLIPRP2, PNPLA3, PNPLA4, SLC27A1

Link: http://www.hmdb.ca/metabolites/HMDB51761
